Set: Netrin-1 signaling
Species: Homo sapiens
Database: Harmonizome dataset Reactome Pathways 2014
Link: http://www.reactome.org/PathwayBrowser/#/R-HSA-373752
Set type: pathway

Genes (42):
NTN1, UNC5D, PLCG1, RGMB, PRKCQ, SIAH2, RGMA, DCC, UNC5C, WASL, NCK1, PTK2, PTPN11, SLIT2, NEO1, MYO10, TRPC7, SLIT3, RAC1, UNC5A, FYN, SIAH1, DOCK1, AGAP2, TRPC3,
PITPNA, HJV, NTN4, SRC, CDC42, TRPC4, ABLIM3, EZR, ABLIM2, TRIO, ABLIM1, TRPC1, UNC5B, TRPC5, SLIT1, ROBO1, TRPC6
